Set: LINC01167
Species: Homo sapiens
Database: Enrichr library lncHUB lncRNA Co-Expression
Set type: genes whose expression correlates most with the named gene across public RNA-seq samples
Resource: https://amp.pharm.mssm.edu/lnchub/

Genes (100):
- ABHD14A (abhydrolase domain containing 14A)
- AK1 (adenylate kinase 1)
- ANKS3 (ankyrin repeat and sterile alpha motif domain containing 3)
- ATAD3C (ATPase family AAA domain containing 3C)
- B9D1 (B9 domain containing 1)
- BBIP1 (BBSome interacting protein 1)
- BEX2 (brain expressed X-linked 2)
- BRICD5 (BRICHOS domain containing 5)
- C16orf46 (chromosome 16 open reading frame 46)
- C16orf89 (chromosome 16 open reading frame 89)
- CCDC24 (coiled-coil domain containing 24)
- CDK10 (cyclin dependent kinase 10)
- CDRT4 (CMT1A duplicated region transcript 4)
- CFAP410 (cilia and flagella associated protein 410)
- CFAP70 (cilia and flagella associated protein 70)
- CFAP91 (cilia and flagella associated protein 91)
- CIRBP (cold inducible RNA binding protein)
- CLBA1 (clathrin binding box of aftiphilin containing 1)
- COQ4 (coenzyme Q4)
- CORO6 (coronin 6)
- CRYGN (crystallin gamma N)
- DALRD3 (DALR anticodon binding domain containing 3)
- DBP (D-box binding PAR bZIP transcription factor)
- DNASE1L2 (deoxyribonuclease 1 like 2)
- DRC11 (dynein regulatory complex subunit 11)
- DRC4 (dynein regulatory complex subunit 4)
- DUOXA1 (dual oxidase maturation factor 1)
- ECHDC2 (enoyl-CoA hydratase domain containing 2)
- ECI1 (enoyl-CoA delta isomerase 1)
- EDF1 (endothelial differentiation related factor 1)
- EMC10 (ER membrane protein complex subunit 10)
- ENKD1 (enkurin domain containing 1)
- EPOR (erythropoietin receptor)
- EXD3 (exonuclease 3'-5' domain containing 3)
- FAM47E (family with sequence similarity 47 member E)
- FBF1 (Fas binding factor 1)
- FBXL9P (F-box and leucine rich repeat protein 9, pseudogene)
- FBXW4 (F-box and WD repeat domain containing 4)
- FKBP2 (FKBP prolyl isomerase 2)
- FSCN2 (fascin actin-bundling protein 2, retinal)
- GOLGA8A (golgin A8 family member A)
- GOLGA8B (golgin A8 family member B)
- HHEX (hematopoietically expressed homeobox)
- INO80B-WBP1 (INO80B-WBP1 readthrough (NMD candidate))
- INPP5J (inositol polyphosphate-5-phosphatase J)
- JMJD8 (jumonji domain containing 8)
- KCNJ16 (potassium inwardly rectifying channel subfamily J member 16)
- LCN12 (lipocalin 12)
- LRRC75B (leucine rich repeat containing 75B)
- LYRM9 (LYR motif containing 9)
- MIEF2 (mitochondrial elongation factor 2)
- MMP15 (matrix metallopeptidase 15)
- MORN1 (MORN repeat containing 1)
- MRPL40 (mitochondrial ribosomal protein L40)
- MTERF2 (mitochondrial transcription termination factor 2)
- NALF2 (NALCN channel auxiliary factor 2)
- NDUFB2 (NADH:ubiquinone oxidoreductase subunit B2)
- NEIL1 (nei like DNA glycosylase 1)
- NKX2-1 (NK2 homeobox 1)
- NPM2 (nucleophosmin/nucleoplasmin 2)
- OTOS (otospiralin)
- P4HTM (prolyl 4-hydroxylase, transmembrane)
- PAX8 (paired box 8)
- PCED1A (PC-esterase domain containing 1A)
- PDE8B (phosphodiesterase 8B)
- PFDN5 (prefoldin subunit 5)
- PHF1 (PHD finger protein 1)
- PIGQ (phosphatidylinositol glycan anchor biosynthesis class Q)
- POLL (DNA polymerase lambda)
- PRPF40B (pre-mRNA processing factor 40B)
- PRSS45P (serine protease 45, pseudogene)
- RAPGEF3 (Rap guanine nucleotide exchange factor 3)
- RECQL5 (RecQ like helicase 5)
- RGL3 (ral guanine nucleotide dissociation stimulator like 3)
- RIC3 (RIC3 acetylcholine receptor chaperone)
- RSPH6A (radial spoke head 6 homolog A)
- SCRN2 (secernin 2)
- SERGEF (secretion regulating guanine nucleotide exchange factor)
- SH2B1 (SH2B adaptor protein 1)
- SLC25A29 (solute carrier family 25 member 29)
- SLC2A11 (solute carrier family 2 member 11)
- SNRNP35 (small nuclear ribonucleoprotein U11/U12 subunit 35)
- SPAG7 (sperm associated antigen 7)
- SPG7 (SPG7 matrix AAA peptidase subunit, paraplegin)
- STUB1 (STIP1 homology and U-box containing protein 1)
- TENM1 (teneurin transmembrane protein 1)
- TG (thyroglobulin)
- TLE5 (TLE family member 5, transcriptional modulator)
- TMED4 (transmembrane p24 trafficking protein 4)
- TMEM42 (transmembrane protein 42)
- TRMT9B (tRNA methyltransferase 9B (putative))
- TSHR (thyroid stimulating hormone receptor)
- TSTD1 (thiosulfate sulfurtransferase like domain containing 1)
- UBXN6 (UBX domain protein 6)
- UQCC5 (ubiquinol-cytochrome c reductase complex assembly factor 5)
- WBP1 (WW domain binding protein 1)
- WDR86 (WD repeat domain 86)
- ZFAND2B (zinc finger AN1-type containing 2B)
- ZNF19 (zinc finger protein 19)
- ZNF540 (zinc finger protein 540)
